# newborn respiratory distress syndrome

Organism: Mus musculus
Source: Rat Genome Database disease ontology annotations
Evidence codes: IAGP association of genotype and phenotype; IEP expression pattern; IMP mutant phenotype; ISO sequence orthology

A respiratory failure that is characterized by deficiency of the surfactant coating the inner surface of the lungs, by failure of the lungs to expand and contract properly during breathing with resulting collapse, and by the accumulation of a protein-containing film lining the alveoli and their ducts.

Genes annotated directly (88):
- Abca3 (ATP-binding cassette, sub-family A member 3): ISO PMID:22068586 | susceptibility, ISO PMID:26522252
- Adcy9 (adenylate cyclase 9): treatment, ISO PMID:22445700
- Afg3l2 (AFG3-like AAA ATPase 2): ISO from ClinVar PMID:20725928
- Alg1 (ALG1 chitobiosyldiphosphodolichol beta-mannosyltransferase): ISO from ClinVar PMID:17576681
- Amer1 (APC membrane recruitment 1): ISO from ClinVar PMID:25741868
- Armc9 (armadillo repeat containing 9): ISO from ClinVar PMID:25741868
- Atp7a (ATPase, copper transporting, alpha polypeptide): ISO from ClinVar PMID:18414213
- Auts2 (autism susceptibility candidate 2): ISO from ClinVar PMID:25741868
- Bckdk (branched chain ketoacid dehydrogenase kinase): ISO from ClinVar PMID:25741868
- Brat1 (BRCA1-associated ATM activator 1): ISO from ClinVar PMID:22279524
- Capn1 (calpain 1): ISO from ClinVar PMID:17576681
- Cat (catalase): susceptibility, ISO PMID:22574884
- Cc2d1a (coiled-coil and C2 domain containing 1A): ISO from ClinVar PMID:25741868
- Ccdc39 (coiled-coil domain containing 39): ISO from ClinVar PMID:16199547
- Cdk13 (cyclin dependent kinase 13): ISO from ClinVar PMID:25741868
- Champ1 (chromosome alignment maintaining phosphoprotein 1): ISO from ClinVar PMID:25741868
- Clcn5 (chloride channel, voltage-sensitive 5): ISO from ClinVar PMID:15895257
- Cntnap1 (contactin associated protein-like 1): ISO from ClinVar PMID:25741868
- Col2a1 (collagen, type II, alpha 1): ISO from ClinVar PMID:25741868
- Col4a5 (collagen, type IV, alpha 5): ISO from ClinVar PMID:10094548
- Ctnna1 (catenin alpha 1): ISO from ClinVar PMID:25741868
- Dok7 (docking protein 7): ISO from ClinVar PMID:16917026
- Dpagt1 (dolichyl-phosphate N-acetylglucosaminephosphotransferase 1): ISO from ClinVar PMID:22742743
- Dync2h1 (dynein cytoplasmic 2 heavy chain 1): ISO from ClinVar PMID:25741868
- Dyrk1a (dual-specificity tyrosine phosphorylation regulated kinase 1a): ISO from ClinVar PMID:25741868
- Efl1 (elongation factor like GTPase 1): ISO from ClinVar PMID:25741868
- Ehmt1 (euchromatic histone methyltransferase 1): ISO from ClinVar PMID:25741868
- Epas1 (endothelial PAS domain protein 1): IAGP from MouseDO
- Epg5 (ectopic P-granules 5 autophagy tethering factor): ISO from ClinVar PMID:25741868
- Fbn1 (fibrillin 1): ISO from ClinVar PMID:25741868
- Fgfr2 (fibroblast growth factor receptor 2): ISO from ClinVar PMID:10067911
- Flna (filamin, alpha): ISO from ClinVar PMID:25741868
- Fxr1 (FMR1 autosomal homolog 1): ISO from ClinVar PMID:25741868
- Gamt (guanidinoacetate methyltransferase): ISO from ClinVar PMID:15108290
- Gnas (GNAS complex locus): ISO from ClinVar PMID:11600516
- H1f4 (H1.4 linker histone, cluster member): ISO from ClinVar PMID:25741868
- Hesx1 (homeobox gene expressed in ES cells): ISO from ClinVar PMID:19093031
- Hmbs (hydroxymethylbilane synthase): ISO from ClinVar PMID:11013452
- Hmox1 (heme oxygenase 1): ISO PMID:18301921
- Hsd17b10 (hydroxysteroid (17-beta) dehydrogenase 10): ISO from ClinVar PMID:25741868
- Icam1 (intercellular adhesion molecule 1): IEP PMID:20888423; ISO PMID:19837405
- Kmt2a (lysine (K)-specific methyltransferase 2A): ISO from ClinVar PMID:25741868
- Lama2 (laminin, alpha 2): ISO from ClinVar PMID:18700894
- Lztr1 (leucine-zipper-like transcriptional regulator, 1): ISO from ClinVar PMID:24362817
- Magel2 (MAGE family member L2): ISO from ClinVar PMID:25473036
- Mbl2 (mannose-binding lectin (protein C) 2): disease progression, ISO PMID:25879044
- Megf10 (multiple EGF-like-domains 10): ISO from CTD PMID:22101682
- Mif (macrophage migration inhibitory factor (glycosylation-inhibiting factor)): IMP PMID:18097062
- Mybpc1 (myosin binding protein C, slow-type): ISO from ClinVar PMID:25741868
- Nalcn (sodium leak channel, non-selective): ISO from ClinVar PMID:25683120
- Ndst1 (N-deacetylase/N-sulfotransferase (heparan glucosaminyl) 1): IAGP from MouseDO
- Nf1 (neurofibromin 1): ISO from ClinVar PMID:17576681
- Nfix (nuclear factor I/X): ISO from ClinVar PMID:25741868
- Nipbl (NIPBL cohesin loading factor): ISO from ClinVar PMID:25741868
- Nprl2 (NPR2 like, GATOR1 complex subunit): ISO from ClinVar PMID:25741868
- Npsr1 (neuropeptide S receptor 1): ISO PMID:16938805
- Nsd1 (nuclear receptor-binding SET-domain protein 1): ISO from ClinVar PMID:25741868
- Nsd2 (nuclear receptor binding SET domain protein 2): ISO from ClinVar PMID:25741868
- Pdcd10 (programmed cell death 10): ISO from ClinVar PMID:15543491
- Pex1 (peroxisomal biogenesis factor 1): ISO from ClinVar PMID:10447258
- Piezo2 (piezo-type mechanosensitive ion channel component 2): ISO from ClinVar PMID:25741868
- Pigq (phosphatidylinositol glycan anchor biosynthesis, class Q): ISO from ClinVar PMID:16199547
- Por (cytochrome p450 oxidoreductase): ISO from ClinVar PMID:14758361
- Ppfia3 (protein tyrosine phosphatase, receptor type, f polypeptide (PTPRF), interacting protein (liprin), alpha 3): ISO from ClinVar PMID:25741868
- Ptpn11 (protein tyrosine phosphatase, non-receptor type 11): ISO from ClinVar PMID:11704759
- Pura (purine rich element binding protein A): ISO from ClinVar PMID:25741868
- Raf1 (Raf1 proto-oncogene, serine/threonine kinase): ISO from ClinVar PMID:24033266
- Rps6ka3 (ribosomal protein S6 kinase A3): ISO from ClinVar PMID:25741868
- Scn2a (sodium channel, voltage-gated, type II, alpha): ISO from ClinVar PMID:23935176
- Scnn1a (sodium channel, nonvoltage-gated 1 alpha): susceptibility, ISO PMID:26611714
- Scnn1b (sodium channel, nonvoltage-gated 1 beta): ISO PMID:19719801
- Sftpa1 (surfactant associated protein A1): ISO PMID:11504697 | susceptibility, ISO PMID:11063734
- Sftpb (surfactant associated protein B): ISO PMID:11504697; ISO PMID:12490037; ISO PMID:18353230; 1 more | susceptibility, ISO PMID:11063734; ISO PMID:12424586
- Sftpc (surfactant associated protein C): ISO PMID:11504697; ISO from ClinVar PMID:25741868; ISO PMID:7537464
- Sftpd (surfactant associated protein D): ISO PMID:11504697 | susceptibility, ISO PMID:17524024
- Slc12a2 (solute carrier family 12, member 2): ISO from ClinVar PMID:25741868
- Sod1 (superoxide dismutase 1, soluble): susceptibility, ISO PMID:22574884
- Stxbp1 (syntaxin binding protein 1): ISO from ClinVar PMID:18414213
- Surf1 (surfeit gene 1): ISO from ClinVar PMID:28492532
- Tbck (TBC1 domain containing kinase): ISO from ClinVar PMID:16199547
- Tmem67 (transmembrane protein 67): ISO from ClinVar PMID:19574260
- Tnnt2 (troponin T2, cardiac): ISO from CTD PMID:10789933
- Trip11 (thyroid hormone receptor interactor 11): ISO from ClinVar PMID:25741868
- Tsc2 (TSC complex subunit 2): ISO from ClinVar PMID:18792920
- Ube3b (ubiquitin protein ligase E3B): ISO from ClinVar PMID:23687348
- Ugp2 (UDP-glucose pyrophosphorylase 2): ISO from ClinVar PMID:25741868
- Vars2 (valyl-tRNA synthetase 2, mitochondrial): ISO from ClinVar PMID:25741868
- Vegfa (vascular endothelial growth factor A): IAGP from MouseDO

Genes annotated directly: ISO from ClinVar (8):
- Aff2 (AF4/FMR2 family, member 2)
- Asxl3 (ASXL transcriptional regulator 3)
- Camk2b (calcium/calmodulin-dependent protein kinase II, beta)
- Prps1 (phosphoribosyl pyrophosphate synthetase 1)
- Snrnp200 (small nuclear ribonucleoprotein 200 (U5))
- Stat1 (signal transducer and activator of transcription 1)
- Supt5 (suppressor of Ty 5, DSIF elongation factor subunit)
- Zfp865 (zinc finger protein 865)

Further genes annotated to more specific terms (5):
- Erf (Ets2 repressor factor)
- Hspg2 (perlecan (heparan sulfate proteoglycan 2))
- Ighmbp2 (immunoglobulin mu DNA binding protein 2)
- Nkx2-1 (NK2 homeobox 1)
- Serpine1 (serine (or cysteine) peptidase inhibitor, clade E, member 1)

Identifier: DOID:12716
Synonyms: NEONATAL RESPIRATORY DISTRESS; Neonatal Respiratory Distress Syndrome; pulmonary hypoperfusion syndrome of newborn; respiratory distress syndrome of newborn
Parent terms: is a respiratory failure; is a lung disease; is a Premature Infant Diseases
Child terms with annotated genes: autosomal recessive distal hereditary motor neuronopathy 1 (1); Hyaline Membrane Disease (5); CHITAYAT SYNDROME (1); Brain-Lung-Thyroid Syndrome (1)
